GO term: larval serum protein complex
Species: Drosophila melanogaster
Database: Gene Ontology annotations
Description: A multisubunit protein complex which, in Drosophila, is a heterohexamer of three subunits, alpha, beta and gamma. The complex is thought to store amino acids for synthesis of adult proteins.
Identifier: GO:0005616
Parent terms: is a extracellular protein-containing complex
Aspect: cellular component
Evidence codes: IDA direct assay; IEA electronic annotation; IPI physical interaction

Genes annotated directly (4):
- Lsp1alpha (Larval serum protein 1 alpha): part of, IDA PMID:410643; IPI PMID:410643; IEA
- Lsp1beta (Larval serum protein 1 beta): part of, IDA PMID:410643; IPI PMID:410643; IEA
- Lsp1gamma (Larval serum protein 1 gamma): part of, IDA PMID:410643; IPI PMID:410643; IEA
- Lsp2 (Larval serum protein 2): part of, IDA PMID:6804227; IEA
